Organism: Mus musculus
Source: Alliance of Genome Resources curated wild-type expression
Aspect: anatomical structure

Genes expressed here (6):
- Camk2a (calcium/calmodulin-dependent protein kinase II alpha): (TS28, RNA in situ) PMID:29786085
- Crh (corticotropin releasing hormone): (TS28, RNA in situ) PMID:29786085
- Gad1 (glutamate decarboxylase 1): (TS28, RNA in situ) PMID:29786085
- Gad2 (glutamic acid decarboxylase 2): (TS28, RNA in situ) PMID:29786085
- Slc17a6 (solute carrier family 17 (sodium-dependent inorganic phosphate cotransporter), member 6): (TS28, RNA in situ) PMID:29786085
- Slc17a7 (solute carrier family 17 (sodium-dependent inorganic phosphate cotransporter), member 7): (TS28, RNA in situ) PMID:29786085

Further genes annotated to more specific terms (2):
Rxfp3, Trerf1

Structure: bed nucleus of stria terminalis anterior part
Identifier: EMAPA:37407
Parent terms: part of bed nucleus of stria terminalis
Child terms with annotated genes: magnocellular nucleus (2)
